# Human adenovirus 31 cr1 beta protein (gene: E3 cr1 beta)

Organism: Homo sapiens
Source: Enrichr library Virus-Host PPI P-HIPSTer 2020
Set type: human proteins that interact, or are predicted to interact, with a virus or viral protein
Resource: http://phipster.org/

Genes (607):
CNTN6, UNC5C, KCNC4, PSG1, PDE4D, IGLON5, AMY1A, CNGA2, KCNS3, RAB44, KIR2DL3, A1BG, LY9, FAS, MYBPC1, APC, HGS, COL7A1, IGSF10, CLCN7, MFAP3, ILF3, CD300A, PAN2, SIGLEC9,
KCNB2, ROS1, PTPRT, IL20RA, MATN4, MXRA8, HLA-F, TRGV3, ULBP2, ARHGEF4, COL12A1, RAB7A, JAM3, BRCA1, SLAMF6, VSTM1, AMY2A, IGSF1, KIR2DS3, TMIGD2, AEBP1, NPNT, HLA-A, NID1, PSG11,
THPO, PSME3, CADM1, UBFD1, SIGLEC6, MYOM1, COL6A2, OBSCN, IL6ST, IGFBP7, HYAL3, BTN3A1, UBB, MYOM2, YWHAH, RAB31, HEPACAM, RHOH, CTLA4, TDRD3, TAP2, AMY2B, VWF, CEACAM4, COL14A1,
TRDC, CLCN3, PTPRF, LYZL1, FLT4, COL21A1, NCAN, SIGLEC11, CNTN2, EZR, VCP, SUMO2, FCGR2C, UBD, IGSF21, VWA1, NPTN, KIR3DL2, COCH, ADGRA2, MGMT, HMCN2, UBQLN1, GPA33, SNED1,
ICAM5, ALPK2, PRNP, IL1R2, FSCN2, OBSL1, DIAPH1, LAIR2, ITGAE, NRP2, TRB, RAP2A, NFAM1, ERAS, CEACAM19, HLA-DRB1, BLM, EPHB2, CCR3, LYZL6, HLA-DOA, ESR1, PFAS, ITIH5, WFIKKN1,
HLA-DQB2, TRIM66, PSMD4, CSNK2A1, COL6A1, TRA, CXADR, CD79B, HSPA5, NCR1, MYOT, NECTIN1, ALB, ISG15, LILRA5, CDK2, LRRC24, LSAMP, KIR2DL1, TRBC2, SLAMF9, GAPDH, CD244, PSG5, IGSF9,
CD226, KCNA5, MILR1, BACE2, IGSF5, CRLF2, CRTAM, COL6A5, RAB26, KIT, YWHAQ, STX12, HLA-DMA, KIR3DP1, SCN2B, TNFRSF10B, ICOSLG, PILRB, ITSN1, IGSF11, HAPLN4, SPAM1, MDM4, CADM3, CD2,
RAP2B, NEDD8, R3HDM1, PIK3R1, TARM1, RAB6C, SFN, APP, AHCY, VSIG4, HAPLN2, VIT, RAP1A, IGSF22, YWHAB, NEGR1, RAB9B, FNDC3B, RASL12, CD8A, KIR3DL1, JAML, SCN3B, EDIL3, ITGAD,
CD300C, AXL, LYZL4, RASEF, MPZL3, SCN4B, HPN, ITGAM, SIRPA, HLA-G, YWHAG, SIRPB2, LTA, ITGA4, IGF1R, PDGFRL, TRBV12-3, UIMC1, BTNL10P, FCAMR, SMN1, REM2, LRFN4, CEACAM1, KALRN,
F3, CD1C, MYLK, VPREB3, VSIG8, FMNL1, RAB18, TTN, PSG3, PAPLN, MEX3C, ATP1B1, FGF13, MYBPC3, RAET1E, FGF4, KAZALD1, RAB34, PSG2, CNTN4, RIT2, MPZL1, CD40LG, JAM2, LILRA6,
SPACA5, SIRPG, STMN4, LY6G6F, IL1B, KIR2DS4, CEACAM16, DOC2B, DIRAS3, IFNGR1, LILRB2, UQCRFS1P1, HHLA2, TAPBPL, LYZ, RAB13, SIGLEC16, SIGLEC8, CLCA4, MMS19, HSPA4, PCSK9, VARS1, ITGAL, SIRPB1,
IL10RB, SLAMF7, CD300E, VSIG2, HAVCR2, IGSF8, HRAS, CD83, DCBLD2, KIR2DS5, NRAS, BTN1A1, PTGFRN, SPTBN2, YWHAE, THY1, PTPRC, SCN1B, ANTXRL, KCNB1, ITGB1, COL6A3, KCNQ2, MPZL2, ICAM2,
MSN, HLA-DPA1, IL40, RAC1, ROBO2, UQCRFS1, CACNA2D4, SPEG, ADGRA3, CD200R1L, ICAM1, GTF2H2, FNDC5, IL1RAPL1, ITGA2, ITIH4, ARRB2, TARS1, LINGO1, EGFR, LRRN4CL, RAP1B, KIR2DS1, RPL13, TLR3,
ULBP3, INSRR, NECTIN4, TREML2, IL18BP, EPHA7, PSG4, MATN1, BTRC, CLCN2, SQSTM1, UBC, CD96, UBA52, PIPSL, TNXB, SIRT1, ERBB4, HYAL4, ALPK3, FLT1, A8MT79, PTPRB, VSTM2B, HLA-DQA2,
SIGLECL1, UBQLN4, SPTAN1, ADRB2, UHRF1, VEGFB, IL20RB, RAD23B, FCMR, IGSF6, PTPRS, HYAL2, CD4, ICOS, IGSF3, MT-CO2, LILRB1, NEO1, BTNL3, CD8B, KCNT2, MATN3, PRTG, RRAS, TRGC1,
TP53, PALLD, BAG3, CLMP, FGFR1, KCNJ16, FN1, NFASC, BCAM, Q6P2N6, ULBP1, CLCN6, EP300, ITGA10, ITIH2, FGFR3, ITGA11, DCC, TRIM28, STAT3, HLA-H, RAB5A, CDC42, RAB24, HAPLN1,
IGDCC4, CD300LD, FLNA, KDR, PCLO, TRGC2, INSR, BTN2A2, RAB10, ESPN, BTN3A2, SIGLEC15, HLA-C, IGDCC3, FGF2, WASF1, CD200, GEM, RAET1L, UNC5A, STAT1, FASLG, ITGA1, TREML4, HLA-DRB4,
VWA3A, F10, RS1, MUSK, PRSS1, GZMB, NAF1, PTPRD, PGF, PSG6, APCS, NPHS1, COL6A6, B2M, FGFRL1, HSPG2, CD79A, CLCN4, CD3E, IZUMO1, ICAM4, IL2RA, NRG2, STRAP, EPHA6,
VSTM2L, HLA-DRB3, HMCN1, VSIG10, PDCD1LG2, VSTM4, RALA, RABL2B, RASL11B, NPM1, F5, ATXN3, TNFRSF1A, FGF20, ESAM, LALBA, GRB2, ERBB3, PILRA, PSG7, TREM2, SRPK2, TMIGD1, FGF11, VCAM1,
CLCN5, VSTM5, BSG, SPACA3, KIRREL1, HAVCR1, HLA-DQB1, SLAMF8, KRAS, CALR, KIR2DL2, CADM4, RAP2C, VSIG1, YWHAZ, NRP1, PSG9, PSMD1, DSCAML1, TIGIT, SIGLEC1, VTCN1, CD80, RAET1G, FCRLA,
EPOR, ERBB2, NECTIN2, ELAVL1, VWA2, F11R, VCPIP1, PRKAA1, EVL, LAIR1, INTS6L, KIR3DS1, PDCD1, L1CAM, CEACAM18, RRAS2, NID2, HLA-B, PXDN, YLPM1, KIR3DL3, CCR1, CD101, MYPN, LMO2,
NEXN, ILDR1, FGF22, FGF7, GSK3B, VEGFD, DSCAM, COL22A1, SETDB1, FGFR4, MYOM3, COL28A1, ITGB4, SMAD3, TMEM81, IGSF9B, VEGFA, MET, FGFR2, CEACAM21, MYBPC2, LILRB5, MOG, NECTIN3, KIR2DL5B,
EPS15, HLA-E, ITGA2B, ROBO1, HLA-DOB, RAB6B, KLK3, CNTN5, PFDN4, CD300LG, SIRPD, SRC, CD7, LIFR, ROR2, CD28, CD200R1, BTNL9, CSF2RB, TNF, TIMD4, CADM2, MYH9, PXDNL, NCR2,
SUMO1, STK25, NRG1, CEACAM6, TRIB3, MYBPHL, DTX3, PLAUR, EIF2AK2, CCL8, MPZ, LYZL2, PTPRG, HOXB2, RAPH1, RCC1, HLA-DRA, DAAM2, LILRB4, IL18RAP, CLCN1, PRSS3, KIR2DS2, PSG8, KCND3,
MFGE8, CTSG, MAG, CD274, PDGFRB, F7, SDK2
